GO term: basement membrane organization
Species: Danio rerio
Database: Gene Ontology annotations
Description: A process that is carried out at the cellular level which results in the assembly, arrangement of constituent parts, or disassembly of the basement membrane.
Identifier: GO:0071711
Synonyms: basement membrane organisation
Parent terms: is a extracellular matrix organization
Child terms with annotated genes: basement membrane disassembly (1); basement membrane assembly (9)
Aspect: biological process
Evidence codes: IBA biological aspect of ancestor; IMP mutant phenotype

Genes annotated directly (6):
- col4a5 (collagen type IV alpha 5 chain): acts upstream of or within, IMP PMID:26451951
- col4a6 (collagen, type IV, alpha 6): acts upstream of or within, IMP PMID:26451951
- fras1 (Fraser extracellular matrix complex subunit 1): acts upstream of or within, IMP PMID:20419147
- hmcn1 (hemicentin 1): acts upstream of or within, IMP PMID:20419147
- phldb1a (pleckstrin homology-like domain, family B, member 1a): involved in, IBA
- phldb2b (pleckstrin homology-like domain, family B, member 2b): involved in, IBA

Further genes annotated to more specific terms (10):
- lamb2 (laminin subunit beta 2)
- col14a1a (collagen, type XIV, alpha 1a)
- lamb2l (laminin, beta 2-like)
- si:ch211-241e1.3 (si:ch211-241e1.3)
- lama3 (laminin subunit alpha 3)
- pxdn (peroxidasin)
- lamb1b (laminin subunit beta 1b)
- adamts16 (ADAM metallopeptidase with thrombospondin type 1 motif, 16)
- lamb4 (laminin subunit beta 4)
- si:ch211-158d24.2 (si:ch211-158d24.2)
